Organism: Homo sapiens
Source: Enrichr library Virus-Host PPI P-HIPSTer 2020
Set type: human proteins that interact, or are predicted to interact, with a virus or viral protein
Resource: http://phipster.org/

Genes (356):
PRKCQ A8MYG8 SUMO2 CDK2 PNCK DCLK2 IRS4 GRK1 MAK CSNK1E TRIB3 YWHAZ HDAC1 STK25 YWHAQ ANKRD6 BARD1 MAST4 POTEJ HECTD1 RPS6KA5 SIK2 PRKACA AGAP11 TRPC5
CCNG2 SPTAN1 ASB7 TBCK PLS3 CCNYL1 GRK7 MAST1 PRKCA NFKBIZ PLEKHA7 SRC MAP3K8 PKN1 IBTK MAPK1 RPS6KL1 MAP2K4 CCNA2 MAP3K2 BAG3 TNNI2 MAPK6 MAP2K3 MAP3K6
ANKEF1 STK24 VARS1 ANKRD35 TP53 TRPC4 ANKRD28 GRK2 ABTB2 CUL1 TNIK CSNK1G3 PAK1 MAPK3 CDK4 AURKB RAD23B ANKRD10 CDK11B CAMKK1 MEF2A MAP4K3 PPP1R12A HNRNPA2B1 CAMKK2
PKMYT1 EVL STRADB DYRK1B STK11 EHMT2 MAP3K14 GIT2 NDUFA9 JAK3 NFATC4 NEK6 MAP3K10 CHERP MAPK8IP1 NFKB2 HSPA8 SSH2 APP NOTCH1 ARRB2 PRKCE ASB1 TRIM28 AKT1
RPS6KA3 NFKB1 BMPR2 PRKX BRSK1 HUNK POTEM TNK1 PIM1 ANKRD22 LATS2 MAPKAPK2 CSNK1A1 OSBPL1A GRB2 PRKAR2A CCND1 GIT1 CUL3 SPTA1 POTEE SPTB SUMO1 ANKRD36C MKNK2
ASB18 LILRB1 SPEG BTK PSTPIP1 DYRK1A ACVR1C PLK3 TLN1 ANK1 CSNK1G1 FYN CHUK MAP4K5 MAP4K1 ANKRD63 STK31 HNRNPA1 DUSP10 TTBK1 GRK5 PTK6 RAF1 MAP4K4 PRKY
ULK2 SRPK2 CSNK1A1L RPS6KA4 YWHAE PRKACB BRAF TRIO DYRK3 NPM1 ACAP2 ESPN CCNB1 ZDHHC17 CDC23 SIRT1 IKBKB PPP1R27 HSP90AB1 PAK3 MARK3 PRPF6 STK26 DAPK1 OBSCN
EGFR ADRB2 PTK2 PRKAR1B PSMD4 GABPB1 EP300 PABPC1 MACF1 POTEB EIF4A3 ANKRD26P1 RPL27A MAP3K4 CSNK1D FASLG ANKRD9 ITGA4 SHANK3 PRKAA1 STK40 ANKRD34A PFAS POTEA ANKRD49
ATP1B1 PDE4D HIPK3 CCNYL2 S100A9 PRKCG ASB10 PHKG1 TAP2 EIF2AK2 GSK3A AURKA RUNX1T1 PSKH1 ASB4 DST TNNI1 ANKS1A CALM1 GRK4 LATS1 NEK3 MARK2 COBL ITK
ELAVL1 MAP3K7 HSP90AA1 DGKZ MIB2 BMX PKM CSNK2A1 BRCA1 RSKR CCNG1 RB1 MELK MAPKAPK5 TAOK1 TARS1 NRK ANKFY1 KANK4 PRKCH GSK3B CDKN2A IRS1 MAP3K1 STAT3
FN1 PPP1R16A VCP CDK11A PRKCB AGAP1 TEX14 ANKRD36B CAMK1D NEK8 CDK1 TESK1 MIB1 ANK2 CTNNB1 PRKCI STK33 MAPK8IP3 MKNK1 STK3 CDK5 USH1G ANKRD20A5P HSPA4 STK32B
ASPG PDPK1 ARHGAP32 ANKMY2 ILK ANKRD34B NEK5 MAP2K7 NFKBID MYC MAP3K19 HYOU1 CSNK2A3 DCLK1 RPS6KA1 EPHB2 TSSK2 CCND3 RPS6KC1 CCNE1 NUDT12 TTN CTDP1 ANKRD61 PRKCD
ULK1 ASB9 MMS19 IRS2 MINK1 CD8A TANC1 GLIS3 CDK5R1 HSPA5 PAK2 A8MQB9 HNRNPM MAP3K3 PLK1 ANKAR NEK10 PDPK2P ASB16 MSN B2M ANKRD66 SIN3A CSNK1G2 DAAM1
SQSTM1 ASB8 ANKRD37 DYRK2 SIK3 DDX3X ANKRD52 NUAK1 BCR CSNK2A2 HIPK1 ABL1 NOTCH2 ESR1 ASZ1 VRK2 STK4 CAB39 PHKG2 CCNA1 EZR ANKS4B STAT1 GBX2 PRKAA2
MAPK14 MAP3K5 ALK DIAPH1 AKT3 MARK4

Gene list: Cowpox virus CPXV196 protein (gene: CPXV196 CDS)
